Organism: Homo sapiens
Source: Enrichr library Rare Diseases AutoRIF Gene Lists
Set type: genes associated with a disease
Resource: https://amp.pharm.mssm.edu/geneshot/

Genes (12):
- PAFAH1B1 (platelet activating factor acetylhydrolase 1b regulatory subunit 1)
- FLNA (filamin A)
- CHAT (choline O-acetyltransferase)
- PTER (phosphotriesterase related)
- GDNF (glial cell derived neurotrophic factor)
- DHCR7 (7-dehydrocholesterol reductase)
- INS (insulin)
- MOS (MOS proto-oncogene, serine/threonine kinase)
- FLNB (filamin B)
- SLC1A3 (solute carrier family 1 member 3)
- NIPBL (NIPBL cohesin loading factor)
- PLLP (plasmolipin)

Gene set: Chromosome 5 trisomy 5p
